non-syndromic X-linked intellectual disability 1
Homo sapiens, Alliance of Genome Resources disease annotations

A non-syndromic X-linked intellectual disability characterized by moderate to severe intellectual disability in males and varying levels of intellectual disability in females that has material basis in hemizygous or heterozygous mutation in the IQSEC2 gene on chromosome Xp11.22.

Identifier: DOID:0112038
Synonyms: INTELLECTUAL DISABILITY, X-LINKED 1; MRX; MRX1; MRX18; MRX78; XLID1
Parent terms: is a non-syndromic X-linked intellectual disability; is a X-linked dominant disease
Evidence codes: IAGP association of genotype and phenotype; IEA electronic annotation

Associated genes (5):
- ALX4 (ALX homeobox 4): implicated via orthology, IEA based on alr-1 (Cel)
- ESX1 (ESX homeobox 1): implicated via orthology, IEA based on alr-1 (Cel)
- RHOXF2B (Rhox homeobox family member 2B): implicated via orthology, IEA based on alr-1 (Cel)
- RHOXF1 (Rhox homeobox family member 1): implicated via orthology, IEA based on alr-1 (Cel)
- IQSEC2 (IQ motif and Sec7 domain ArfGEF 2): implicated, IAGP
